# Levobunolol Action Pathway

Organism: Mus musculus
Source: SMPDB, Enrichment Map gene sets
Note: members projected from human orthologs

Genes (40):
Abcc8, Abcc9, Adrb1, Atp1a1, Atp1a2, Atp1a3, Atp1b1, Atp1b2, Atp1b3, Atp2a2, Cacna1c, Cacna1g, Cacna1h, Cacna2d2, Cacnb1, Chrm2, Dlg1, Hcn4, Kcna5, Kcnd3, Kcne1, Kcne2, Kcnh2, Kcnj11, Kcnj2,
Kcnj3, Kcnj4, Kcnj5, Kcnj8, Kcnk1, Kcnq1, Prkaca, Prkar1a, Ryr2, Scn5a, Slc8a1, Snta1, Sntb1, Sntb2, Tpm2

Identifier: SMP0000666
